Gene set: abcg8
Species: Homo sapiens
Database: Harmonizome dataset GeneRIF Biological Term Annotations
Description: ATP-binding cassette, sub-family G (WHITE), member 8. The protein encoded by this gene is a member of the superfamily of ATP-binding cassette (ABC) transporters. ABC proteins transport various molecules across extra- and intra-cellular membranes. ABC genes are divided into seven distinct subfamilies (ABC1, MDR/TAP, MRP, ALD, OABP, GCN20, White). This protein is a member of the White subfamily. The protein encoded by this gene functions to exclude non-cholesterol sterol entry at the intestinal level, promote excretion of cholesterol and sterols into bile, and to facilitate transport of sterols back into the intestinal lumen. It is expressed in a tissue-specific manner in the liver, intestine, and gallbladder. This gene is tandemly arrayed on chromosome 2, in a head-to-head orientation with family member ABCG5. Mutations in this gene may contribute to sterol accumulation and atherosclerosis, and have been observed in patients with sitosterolemia. [provided by RefSeq, Jul 2008] (NCBI Entrez Gene Database, 64241)
Set type: biological term
Association: gene-biological term associations from literature-supported statements describing functions of genes
Measurement: association by literature curation

Genes (12):
UGT1A1, GATA4, ABCG8, ABCG5, ABCA1, NPC1L1, GATA6, SREBF1, NR5A2, HNF4A, ABO, HMGCR
